# SIBVR

Organism: Caenorhabditis elegans
Source: Alliance of Genome Resources curated wild-type expression

Receives a few synapses in the ring, has a posteriorly directed process that runs sublaterally

Genes expressed here (45):
- inx-12 (Innexin-12): (Nematoda Life Stage, in situ reporter) PMID:19621339
- ceh-48 (One cut domain family member): (L4 larva Ce, in situ reporter) PMID:32814896
- ceh-44 (Homeobox protein cut-like ceh-44): (L4 larva Ce, expression assay) PMID:32814896
- ceh-82 (Homeobox domain-containing protein): (L4 larva Ce, in situ reporter) PMID:32814896
- unc-9 (Innexin;Innexin unc-9): (Nematoda Life Stage, in situ reporter) PMID:19621339
- unc-17 (Vesicular acetylcholine transporter unc-17): (Nematoda Life Stage, in situ reporter) PMID:26705699
- tmc-1 (Transmembrane channel-like protein 1): (Nematoda Life Stage, in situ reporter) PMID:25695879
- rig-6 (Contactin rig-6): (Nematoda Life Stage, in situ reporter) PMID:19341471
- glr-5 (GLutamate Receptor family (AMPA)): (Nematoda Life Stage, in situ reporter) PMID:11222641
- cho-1 (High-affinity choline transporter 1): (Nematoda Life Stage, in situ reporter) PMID:26705699; (Nematoda Life Stage, in situ reporter) PMID:33378642
- coel-1 (Tubulin-specific chaperone cofactor E-like protein): (Nematoda Life Stage, in situ reporter) PMID:24098140
- lim-4 (LIM/homeobox protein lim-4): (L4 larva Ce, in situ reporter) PMID:32814896
- acr-15 (Acetylcholine receptor subunit alpha-type acr-15): (Nematoda Life Stage, in situ reporter) PMID:17081982
- nmr-1 (LITAF domain-containing protein): (Nematoda Life Stage, in situ reporter) PMID:33378642
- exc-7 (RRM domain-containing protein): (newly molted young adult hermaphrodite Ce, expression assay) PMID:32550450
- lin-41 (Protein lin-41): (Nematoda Life Stage, expression assay) PMID:35622497
- ceh-30 (Homeobox protein ceh-30): (L4 larva Ce, in situ reporter) PMID:32814896
- ceh-21 (Homeobox protein ceh-21): (L4 larva Ce, in situ reporter) PMID:32814896
- inx-9 (Innexin): (Nematoda Life Stage, in situ reporter) PMID:19621339
- ceh-74 (Homeobox domain-containing protein): (L4 larva Ce, in situ reporter) PMID:32814896
- ceh-17 (Homeobox protein ceh-17): (Nematoda Life Stage, immunohistochemistry) PMID:10887091
- acr-16 (Acetylcholine receptor subunit alpha-type acr-16): (Nematoda Life Stage, in situ reporter) PMID:17081982
- sax-3 (Protein sax-3): (Nematoda Life Stage, in situ reporter) PMID:33378642; (Nematoda Life Stage, in situ reporter) PMID:9458046
- dop-2 (Dopamine receptor 2): (Nematoda Life Stage, in situ reporter) PMID:33378642; (Nematoda Life Stage, in situ reporter) PMID:14568548
- syg-1 (Ig-like domain-containing protein;Synaptogenesis protein syg-1): (Nematoda Life Stage, in situ reporter) PMID:19341471
- ser-2 (G-protein coupled receptors family 1 profile domain-containing protein;Tyramine receptor Ser-2): (Nematoda Life Stage, in situ reporter) PMID:33378642
- ceh-58 (Homeobox domain-containing protein): (L4 larva Ce, expression assay) PMID:32814896
- ceh-24 (Homeobox protein ceh-24): (1.5-fold embryo Ce, in situ reporter) PMID:28846083; (larva Ce, in situ reporter) PMID:28846083; 9 more
- ndc-80 (Kinetochore protein ndc-80): (Nematoda Life Stage, expression assay) PMID:38656792
- ceh-41 (Homeobox domain-containing protein): (L4 larva Ce, in situ reporter) PMID:32814896
- unc-7 (Innexin;Innexin unc-7): (Nematoda Life Stage, in situ reporter) PMID:19621339
- zag-1 (Zinc finger E-box-binding homeobox protein zag-1): (L4 larva Ce, in situ reporter) PMID:32814896
- ceh-39 (Homeobox protein ceh-39): (L4 larva Ce, in situ reporter) PMID:32814896
- vab-8 (Kinesin-like protein vab-8): (Nematoda Life Stage, immunohistochemistry) PMID:9581759
- zfh-2 (Zinc Finger and Homeobox;Zinc finger homeobox protein 4;Zinc finger protein): (L4 larva Ce, expression assay) PMID:32814896
- hlh-16 (BHLH domain-containing protein): (Nematoda Life Stage, in situ reporter) PMID:21737278
- ceh-38 (Homeobox protein ceh-38;One cut domain family member): (L4 larva Ce, in situ reporter) PMID:32814896
- unc-42 (Homeobox protein unc-42): (Nematoda Life Stage, in situ reporter) PMID:26705699; (Nematoda Life Stage, in situ reporter) PMID:33378642; 3 more
- kal-1 (WAP-type 'four-disulfide core): (Nematoda Life Stage, in situ reporter) PMID:32273286
- glr-4 (GLutamate Receptor family (AMPA)): (Nematoda Life Stage, in situ reporter) PMID:11222641; (Nematoda Life Stage, in situ reporter) PMID:33378642
- ceh-89 (Homeodomain-only protein): (L4 larva Ce, expression assay) PMID:32814896
- ceh-100 (Homeobox domain-containing protein): (L4 larva Ce, expression assay) PMID:32814896
- knl-1 (Outer kinetochore KNL1 complex subunit knl-1): (Nematoda Life Stage, expression assay) PMID:38656792
- ceh-88 (Homeobox domain-containing protein): (L4 larva Ce, in situ reporter) PMID:32814896
- grk-2 (G protein-coupled receptor kinase 2): (Nematoda Life Stage, in situ reporter) PMID:28968387

Identifier: WBbt:0004977
Parent terms: is a SIB; is a head neuron; is a embryonic cell; part of ventral ganglion (ant)
